Organism: Caenorhabditis elegans
Source: WormBase anatomy annotations

Genes expressed here (1):
- pnc-1 (nicotinamidase): WBPaper00045161

Structure: vpi2DL
Pharyngo-intestinal valve
Identifier: WBbt:0004508
Parent terms: is a pharyngeal-intestinal valve cell
